Disease: Gastroenteritis
Species: Homo sapiens
Database: DisGeNET, all sources
UMLS: C0017160
Class: Disease or Syndrome

Score 0.3 or more (1):
- F2RL1 (F2R like trypsin receptor 1)

Score below 0.1, mostly text-mined (93):
ANPEP CDK2AP1 CAT NCKIPSD AHI1 PRSS57 CRK MAPK14 EGFR IFNA1 IFNA13 IFNB1 IFNG MAPK1 RTN2 SLC5A2 AIMP2 BCAR3 GRAP2 RIDA AHSA1 RNF19A POLDIP2 PRRT2 ERICD
APOH ATP12A ATP4A CDC42 CDSN CPE CRP DDX1 STX2 ERN1 FUT2 CBLIF CFH IFN1@ IL1RAP IL6 IL17A IRF3 KRT10 LPA LSAMP MME GNE CCN3 PLA2G1B
PLA2G2A PLXNA1 CTSA MAPK8 RB1 RELA RPL10 SARS1 SCN1A SCN1B SLC5A5 SPI1 SYT1 TFRC TNF VTN XBP1 YWHAZ ST8SIA2 PLA2G6 EIF2AK3 SH2D3C ATF6 PABPC1 ACAD8
LAMP3 SIGLEC8 IL22 PDP1 SARS2 MARCHF1 ATG16L1 CCDC88A ENAH GORASP1 NBEAL1 WNK1 PGLYRP3 ASZ1 ZBTB46 PLB1 IRGM MIR222
